# limb grasping

Organism: Mus musculus (genes given as human orthologs)
Source: Harmonizome dataset MPO Gene-Phenotype Associations
Set type: phenotype
Association: gene-phenotype associations from phenotyping studies of knockout mice
Measurement: association by various assays depending on phenotype

mice clasp front and/or hind feet almost immediately upon being lifted by tail (Mammalian Phenotype Ontology, MP_0001513)

Genes (140):
PGAP3, MEOX2, DMTF1, ATN1, HPRT1, HEXB, TRPC3, IGHMBP2, GABRG2, CAMK4, TRIB2, FKRP, CTNNA2, AGRN, HTT, NRDC, ARAF, FBN2, CIB2, CLN8, DAG1, NTF3, GABRB3, NGFR, CERS6,
CACNA2D2, CCND1, VPS54, STAMBP, EPHA4, PPT1, PAX5, ERCC2, MPZ, CACNA1S, OPA1, PMP22, SBF2, ATP8A2, UCHL1, MECOM, SCN8A, PSIP1, CAV1, HOXC8, GRID2, GRM1, CACNA1A, NPAS3, NDRG1,
MAFG, ATP2B2, PAFAH1B1, POMGNT1, WNT7A, LRRC7, PPARGC1A, DNAJC5, LAMC1, CLN3, GLRB, HOXB8, NDUFS4, DDC, UBE3A, SPTBN4, NIPBL, RORA, COL12A1, CDKL5, LPIN1, SLC12A6, TRPM7, SPART, CTSF,
MYO7A, SCN4A, DYSF, SH3TC2, LAMA2, PSAP, HSPD1, VEGFA, EPB41L3, LAMA4, TARDBP, SHANK2, AKAP12, GTF2IRD1, NDFIP2, DBNL, FGF14, USP14, PREX2, EPG5, ATXN1, HSPA4, HERC1, NFIX, LTN1,
STRBP, SATB1, DST, NPR2, ELAVL4, RORB, HIPK2, SIX1, MECP2, CDH23, SHH, INPP4A, CPLX2, RND3, GLB1, LARGE1, RAI1, PRX, TP53COR1, MTMR2, NHLRC1, DOCK3, AIRE, FOXB1, ANP32E,
CHD7, SUMF1, GLRA1, HELT, MCOLN1, DPYSL5, CLCN1, HTRA2, SLC6A5, PI4K2A, PEX2, KCNA2, NTRK3, STAM, RPE65

Link: http://www.informatics.jax.org/searches/Phat.cgi?id=MP:0001513
